Organism: Rattus norvegicus
Source: NCI-Nature Pathway Interaction Database, Enrichment Map gene sets
Note: members projected from human orthologs

Genes (8):
- Itga4 (integrin subunit alpha 4)
- Itgb1 (integrin subunit beta 1)
- Itgb7 (integrin subunit beta 7)
- Madcam1 (mucosal vascular addressin cell adhesion molecule 1)
- Ptk2 (protein tyrosine kinase 2)
- Pxn (paxillin)
- Rhoa (ras homolog family member A)
- Vcam1 (vascular cell adhesion molecule 1)

Pathway: a4b7 Integrin signaling
